termination of RNA polymerase II transcription
Sus scrofa, Gene Ontology annotations

A transcription termination process that completes the production of a primary RNA polymerase II transcript.

Identifier: GO:0006369
Synonyms: RNA 3'-end formation by RNA polymerase II; RNA polymerase II transcription termination; transcription termination from Pol II promoter; transcription termination from RNA polymerase II promoter
Parent terms: is a DNA-templated transcription termination; part of transcription by RNA polymerase II
Child terms with annotated genes: termination of RNA polymerase II transcription, poly(A)-coupled (2)
Aspect: biological process
Evidence codes: IBA biological aspect of ancestor; IEA electronic annotation

Genes annotated directly (3):
- XRN2 (5'-3' exoribonuclease 2): involved in, IEA
- PCF11 (PCF11 cleavage and polyadenylation factor subunit): involved in, IEA
- MAZ (MYC associated zinc finger protein): involved in, IEA

Genes annotated directly: involved in, IBA (7):
A0A4X1STL2, A0A8W4FAN2, F1RF63, F1RF65, POLR2A, SETX, SSU72

Further genes annotated to more specific terms (1):
SCAF8
